Organism: Homo sapiens
Source: Enrichr library DSigDB
Set type: genes related to a drug: targets, kinase assay hits, perturbation signatures and literature links
Resource: http://tanlab.ucdenver.edu/DSigDB/DSigDBv1.0/

Genes (34):
ABCB1 AR CASP3 CYP19A1 CYREN DRD1 DRD3 EHMT2 ESR1 GGH HLP HTR1A HTR1B HTR1D HTR2A HTR2B HTR2C HTR6 IGFBP1 INS NFE2L2 NPSR1 NR1H4 NR3C1 POMC
PPARG PRL SIL1 SLC6A3 SST STK33 TACR2 TDP1 VDR

Gene set: BROMOCRIPTINE MESYLATE BOSS
